Organism: Homo sapiens
Source: Harmonizome dataset CCLE Cell Line Gene Mutation Profiles
Set type: cell line
Association: gene-cell line associations by mutation of gene in cell line
Measurement: gene mutation by hybrid capture sequencing

Genes (76):
CEP43, ITPR2, MAP3K4, GRIA3, CACNB2, KAT6B, CNTRL, ROBO2, DLC1, NFIA, OBSCN, APC, ROR1, FOXP1, NPR1, NCAM1, LMNA, RECQL4, HSP90B1, SETDB1, NUP153, FGFR4, LATS2, ADGRG4, FLNB,
RPS6KA5, EPHA1, NCOA3, MAP3K5, FN1, NR1H2, PTCH2, BRD4, HNRNPH1, MYLK, MAML3, ABCC3, TMEM123, NFKBIA, NR3C1, EIF4G1, TRPS1, MAP3K1, REL, ILK, PIK3C2A, KALRN, BLM, ARID1A, AKAP6,
NYNRIN, TFPT, ASPH, MAP3K14, STAT3, EPHA6, CLTCL1, VEGFC, ALPK1, SS18L1, ADAM28, CATSPERB, MCM3AP-AS1, ADK, NPM1, HOXC11, ERCC4, PRKDC, TP63, ALDH7A1, CDK11B, TEC, TLX3, TTN, TRIM33,
TGFB2

Gene set: OVISE
Human ovarian carcinoma cell line from clear cell adenocarcinoma. (BRENDA Tissue and Enzyme Source Ontology, BTO_0003498)
